uracil import across plasma membrane
Arabidopsis thaliana, Gene Ontology annotations

The directed movement of uracil from outside of a cell, across the plasma membrane and into the cytosol.

Identifier: GO:0098721
Synonyms: uracil import into cell
Parent terms: is a import across plasma membrane; is a uracil transmembrane transport
Aspect: biological process
Evidence codes: IBA biological aspect of ancestor; IDA direct assay

Genes annotated directly (2):
- NAT12 (nucleobase-ascorbate transporter 12): acts upstream of or within, IDA PMID:25135661 | involved in, IBA
- PDE135 (Xanthine/uracil permease family protein): acts upstream of or within, IDA PMID:25135661 | involved in, IBA
